Organism: Caenorhabditis elegans
Source: Gene Ontology annotations
Aspect: molecular function
Evidence codes: IBA biological aspect of ancestor; IDA direct assay; IEA electronic annotation

Genes annotated directly (5):
- C53A5.16: enables, IBA
- gld-4: enables, IDA PMID:19339688; IEA; IBA
- pup-3 (PAP-associated domain-containing protein): enables, IBA
- gld-2: enables, IDA PMID:12239571; IDA PMID:19221201; IDA PMID:19460348; IDA PMID:26124149; 2 more
- gldr-2 (PAP-associated domain-containing protein): enables, IBA

Genes annotated directly: enables, IEA; IBA (4):
- pap-1
- pap-2
- pap-3
- tent-5 (polynucleotide adenylyltransferase)

GO term: poly(A) RNA polymerase activity
Catalysis of the reaction: ATP + RNA(n) = diphosphate + RNA(n)-3'-adenine ribonucleotide. The primer may be an RNA or DNA fragment, or oligo(A) bearing a 3'-OH terminal group.
Identifier: GO:1990817
Synonyms: polynucleotide adenylyltransferase activity; RNA adenylating enzyme; RNA adenyltransferase activity; RNA adenylyltransferase activity
Parent terms: is a adenylyltransferase activity
